Disease: cervical cancer
Species: Saccharomyces cerevisiae S288C
Database: Alliance of Genome Resources disease annotations
Description: A female reproductive organ cancer that is located in the cervix.
Identifier: DOID:4362
Synonyms: cancer of cervix; cancer of the cervix; cancer of the uterine cervix; cervix cancer; cervix cancers; cervix uteri cancer
Parent terms: is a uterine cancer; is a Uterine Cervical Neoplasms
Child terms with annotated genes: cervix carcinoma (6)
Evidence codes: IEA electronic annotation

Associated genes (23):
- CDC25 (Ras family guanine nucleotide exchange factor CDC25): marker via orthology, IEA based on SOS1 (Hsa)
- CDC28 (cyclin-dependent serine/threonine-protein kinase CDC28): implicated via orthology, IEA based on CDK1 (Hsa)
- CLB1 (B-type cyclin CLB1): marker via orthology, IEA based on CCNB1 (Hsa)
- CLB2 (B-type cyclin CLB2): marker via orthology, IEA based on CCNB1 (Hsa)
- CLB3 (B-type cyclin CLB3): marker via orthology, IEA based on CCNB1 (Hsa)
- CLB4 (B-type cyclin CLB4): marker via orthology, IEA based on CCNB1 (Hsa)
- CLB5 (B-type cyclin CLB5): marker via orthology, IEA based on CCNB1 (Hsa)
- CLB6 (B-type cyclin CLB6): marker via orthology, IEA based on CCNB1 (Hsa)
- GTT2 (glutathione transferase GTT2): implicated via orthology, IEA based on GSTT1 (Hsa)
- HSH49 (U2 snRNP complex subunit HSH49): marker via orthology, IEA based on SF3B4 (Hsa) | implicated via orthology, IEA based on SF3B4 (Hsa)
- HUL4 (putative E3 ubiquitin-protein ligase HUL4): implicated via orthology, IEA based on UBE3A (Hsa)
- MET12 (methylenetetrahydrofolate reductase (NAD(P)H) MET12): implicated via orthology, IEA based on MTHFR (Hsa)
- MET13 (methylenetetrahydrofolate reductase (NAD(P)H) MET13): implicated via orthology, IEA based on MTHFR (Hsa)
- MIH1 (putative tyrosine protein phosphatase MIH1): implicated via orthology, IEA based on CDC25A (Hsa) | marker via orthology, IEA based on CDC25C (Hsa)
- NAB3 (Nab3p): marker via orthology, IEA based on HNRNPC (Hsa)
- PCM1 (phosphoacetylglucosamine mutase PCM1): marker via orthology, IEA based on PGM3 (Hsa)
- PTP1 (tyrosine protein phosphatase PTP1): marker via orthology, IEA based on PTPN6 (Hsa)
- RAS1 (Ras family GTPase RAS1): implicated via orthology, IEA based on Ras85D (Dme)
- RAS2 (Ras family GTPase RAS2): implicated via orthology, IEA based on Ras85D (Dme)
- SSA1 (Hsp70 family ATPase SSA1): marker via orthology, IEA based on HSPA8 (Hsa)
- SSA2 (Hsp70 family chaperone SSA2): marker via orthology, IEA based on HSPA8 (Hsa)
- SSA3 (Hsp70 family ATPase SSA3): marker via orthology, IEA based on HSPA8 (Hsa)
- SSA4 (Hsp70 family chaperone SSA4): marker via orthology, IEA based on HSPA8 (Hsa)

Further genes annotated to more specific terms (5):
MGT1, STP22, TMA108, TRE2, VPS70
